Organism: Escherichia coli K-12
Source: iModulonDB, PRECISE 278
Method: independent component analysis of RNA-seq profiles; genes with weights of opposite sign move in opposite directions

Genes (11):
- ymfK (putative repressor protein YmfK): weight +0.322
- ymfI (uncharacterized protein YmfI): weight +0.261
- lit (cell death peptidase Lit): weight +0.217
- icdC (pseudo): weight -0.214
- mcrA (Type IV methyl-directed restriction enzyme EcoKMcrA): weight +0.196
- intE (putative integrase): weight +0.168
- crp (DNA-binding transcriptional dual regulator CRP): weight +0.161
- ymfD (putative SAM-dependent methyltransferase YmfD): weight +0.159
- ymfE (uncharacterized protein YmfE): weight +0.155
- ynfM (putative transporter YnfM): weight +0.125
- aaaE (pseudo): weight +0.117

iModulon: e14-deletion
Function: Removal of e14 prophage
Category: Genomic Alterations
